Organism: Schizosaccharomyces pombe
Source: PomBase single-locus phenotype annotations

Genes whose perturbation gives this phenotype (6):
- alp14 (microtubule polymerase alp14): alp14deltaC1 (partial_amino_acid_deletion, Not assayed or wild type, microscopy) PMID:24790093
- bir1 (survivin Bir1): cut17-275 (amino_acid_mutation, Not assayed or wild type, microscopy) PMID:11554922
- cut15 (karyopherin alpha Cut15): cut15-85 (amino_acid_mutation, Not assayed or wild type, microscopy) PMID:18362178
- cut3 (condensin complex SMC subunit Smc4): cut3-T19A (amino_acid_mutation, Overexpression, microscopy) PMID:10485849; cut3-T19A (amino_acid_mutation, Not assayed or wild type, microscopy) PMID:18362178; cut3delta (deletion, microscopy) PMID:10485849
- klp5 (kinesin-8 family plus-end directed microtubule motor Klp5): klp6N/klp5C (fusion_or_chimera, Not assayed or wild type, microscopy) PMID:18799626
- rad24 (14-3-3 protein Rad24): rad24+ (wild_type, Overexpression, microscopy) PMID:10523629

Phenotype: abolished protein localization to nucleus during mitosis
A cell phenotype observed in the vegetative growth phase of the life cycle in which the localization of a protein to the nucleus is abolished during mitosis.
Identifier: FYPO:0003192
Synonyms: abolished protein localisation to nucleus during mitosis; abolished protein localization to nucleus during mitosis during vegetative growth; abolished protein localization to nucleus during mitotic nuclear division; protein localization to nucleus abolished during mitosis
Parent terms: is a abolished protein localization to nucleus during vegetative growth
